# inositol-1,3,4-trisphosphate 6-kinase activity

Organism: Homo sapiens
Source: Gene Ontology annotations
Aspect: molecular function
Evidence codes: EXP inferred from experiment; IBA biological aspect of ancestor; IEA electronic annotation

Catalysis of the reaction: 1D-myo-inositol 1,3,4-trisphosphate + ATP = 1D-myo-inositol 1,3,4,6-tetrakisphosphate + ADP + H+.

Genes annotated directly (1):
- ITPK1 (inositol-tetrakisphosphate 1-kinase): enables, EXP PMID:11042108; EXP PMID:17616525; EXP PMID:8662638; IEA; 1 more

Identifier: GO:0052725
Synonyms: inositol 1,3,4-trisphosphate 6-kinase activity
Parent terms: is a inositol trisphosphate kinase activity
